# SM(d19:1/24:1(15Z))

Organism: Homo sapiens
Source: Harmonizome dataset HMDB Metabolites of Enzymes
Set type: metabolite
Association: protein-metabolite associations by manual literature curation
Measurement: association by literature curation

Genes (48):
- SAMD8 (sterile alpha motif domain containing 8)
- GBA2 (glucosylceramidase beta 2)
- CPTP (ceramide-1-phosphate transfer protein)
- PIGF (phosphatidylinositol glycan anchor biosynthesis class F)
- PIGH (phosphatidylinositol glycan anchor biosynthesis class H)
- PIGN (phosphatidylinositol glycan anchor biosynthesis class N)
- CD1A (CD1a molecule)
- GLTPD2 (glycolipid transfer protein domain containing 2)
- PIGV (phosphatidylinositol glycan anchor biosynthesis class V)
- SMPD2 (sphingomyelin phosphodiesterase 2)
- PIGC (phosphatidylinositol glycan anchor biosynthesis class C)
- CD1D (CD1d molecule)
- GLTP (glycolipid transfer protein)
- PIGQ (phosphatidylinositol glycan anchor biosynthesis class Q)
- PIGL (phosphatidylinositol glycan anchor biosynthesis class L)
- CD1E (CD1e molecule)
- GBGT1 (globoside alpha-1,3-N-acetylgalactosaminyltransferase 1 (FORS blood group))
- PIGU (phosphatidylinositol glycan anchor biosynthesis class U)
- PIGO (phosphatidylinositol glycan anchor biosynthesis class O)
- SMPD1 (sphingomyelin phosphodiesterase 1)
- PIGT (phosphatidylinositol glycan anchor biosynthesis class T)
- PSAP (prosaposin)
- PIGM (phosphatidylinositol glycan anchor biosynthesis class M)
- PIGA (phosphatidylinositol glycan anchor biosynthesis class A)
- PIGZ (phosphatidylinositol glycan anchor biosynthesis class Z (Gwada blood group))
- PIGG (phosphatidylinositol glycan anchor biosynthesis class G (EMM blood group))
- PIGP (phosphatidylinositol glycan anchor biosynthesis class P)
- GPAA1 (glycosylphosphatidylinositol anchor attachment 1)
- B3GAT1 (beta-1,3-glucuronyltransferase 1)
- PLEKHA8P1 (pleckstrin homology domain containing A8 pseudogene 1)
- PIGB (phosphatidylinositol glycan anchor biosynthesis class B)
- PIGW (phosphatidylinositol glycan anchor biosynthesis class W)
- LBP (lipopolysaccharide binding protein)
- SMPD4 (sphingomyelin phosphodiesterase 4)
- SMPD3 (sphingomyelin phosphodiesterase 3)
- PIGK (phosphatidylinositol glycan anchor biosynthesis class K)
- PIGY (phosphatidylinositol glycan anchor biosynthesis class Y)
- PLEKHA8 (pleckstrin homology domain containing A8)
- PLCD3 (phospholipase C delta 3)
- CD1B (CD1b molecule)
- CD1C (CD1c molecule)
- PIGS (phosphatidylinositol glycan anchor biosynthesis class S)
- PIGX (phosphatidylinositol glycan anchor biosynthesis class X)
- B3GNT5 (UDP-GlcNAc:betaGal beta-1,3-N-acetylglucosaminyltransferase 5)
- B3GALT5 (beta-1,3-galactosyltransferase 5)
- ENPP7 (ectonucleotide pyrophosphatase/phosphodiesterase 7)
- GM2A (ganglioside GM2 activator)
- NPC2 (NPC intracellular cholesterol transporter 2)

Link: http://www.hmdb.ca/metabolites/HMDB11699
